Pancreas_Qian05_94genes
Homo sapiens, GeneSigDB

Supplementary Table 3. Down-regulated genes in H6c7eR-Kr cells with signal log ratio <= -2

Tissue: Pancreas
Study organism: Human
Platform: affy_U133A
Source paper: PMID 15958547, SuppTable31

Genes (72):
AC069137.1, ANK3, AP3B1, API5, ARHGAP12, ARL4C, B3GALNT1, BARD1, BMPR1A, BRIP1, BTN3A3, BUB1, CAV1, CD44, CDC23, CENPI, CLASP2, CPD, CPSF6, CUL5, CXCL11, DDX18, DFFB, DHFR, DHX9,
DIS3, DUT, EIF4G3, FDFT1, FKTN, HSPA8, HSPH1, ITGB6, KIF1B, LMAN1, LMNB1, MAT2A, MCM3, METAP2, MID1, NF1, NUDT11, ORC1, P2RY2, PCNA, PCNX4, PLSCR1, POLD3, POP1, POT1,
RAD54L, RB1CC1, RNMT, RO60, SKP2, SLC35A3, SMARCA2, SQLE, STAU2, SYK, TARDBP, TCAF1, THOC1, TMEM97, TRAF5, TRIM33, TYMS, UNG, USP24, WWP1, ZNF302, ZNF45
